Bjornstad syndrome
Xenopus laevis, Alliance of Genome Resources disease annotations

A syndrome that is characterized by early onset of hearing loss and hair loss due to pili torti, has material basis in homozygous or compound heterozygous mutation in the BCS1L gene on chromosome 2q35.

Identifier: DOID:0050677
Synonyms: BJS; deafness and pili torti, Bjornstad type; deafness-pili torti-hypogonadism syndrome; pili torti and nerve deafness; pili torti-deafness syndrome; pili torti-sensorineural hearing loss
Parent terms: is a autosomal recessive disease; is a sensorineural hearing loss; is a syndrome; is a hair disease; is a mitochondrial metabolism disease
Evidence codes: IEA electronic annotation

Associated genes (1):
- bcs1l.L (BCS1 homolog, ubiquinol-cytochrome c reductase complex chaperone L homeolog): implicated via orthology, IEA based on BCS1L (Hsa)
